# prevention of polyspermy

Organism: Arabidopsis thaliana
Source: Gene Ontology annotations
Aspect: biological process
Evidence codes: IGI genetic interaction; IMP mutant phenotype

The negative regulation of fertilization process that takes place as part of egg activation, ensuring that only a single sperm fertilizes the egg.

Genes annotated directly (4):
- AT2G32785 (uncharacterized protein): involved in, IGI with RALFL6, RALFL7, AT2G32785, AT2G32788 PMID:35050671
- RALFL16 (RALF-like 16): involved in, IMP PMID:35050671
- RALFL6 (RALF-like 6): involved in, IMP PMID:35050671
- RALFL7 (RALF-like 7): involved in, IMP PMID:35050671

Identifier: GO:0060468
Synonyms: negative regulation of fertilization involved in egg activation; polyspermy block
Parent terms: is a negative regulation of fertilization; part of egg activation
